Organism: Gallus gallus
Source: miRecords validated targets

Validated targets (2):
- ITGB1 (integrin subunit beta 1): PMID 17344415
- LOC424442: PMID 17344415

microRNA: mmu-miR-124
